HOOK1
Homo sapiens, miEAA, miRTarBase mature

microRNAs (20):
hsa-miR-335-5p, hsa-miR-758-5p, hsa-miR-4764-3p, hsa-miR-548n, hsa-miR-4538, hsa-miR-584-5p, hsa-miR-5011-5p, hsa-miR-218-2-3p, hsa-miR-3160-5p, hsa-miR-190a-3p, hsa-miR-139-5p, hsa-miR-3120-3p, hsa-miR-7705, hsa-miR-4762-5p, hsa-miR-4453, hsa-miR-4719, hsa-miR-548l, hsa-miR-93-5p, hsa-miR-1-3p, hsa-miR-1277-5p
